# fungiform papilla morphogenesis

Organism: Homo sapiens
Source: miEAA, miRPathDB GO Biological process mature

microRNAs (5):
- hsa-miR-101-3p
- hsa-miR-30a-5p
- hsa-miR-605-5p
- hsa-miR-7849-3p
- hsa-miR-885-5p
